Transcription factor: IKZF2 (IKAROS family zinc finger 2)
Species: Homo sapiens
Database: ChEA3, GTEx co-expression library
Content: the 300 genes whose expression follows the factor's most closely across GTEx samples

Co-expressed genes (299):
TEC, LY75, CD70, SLAMF1, BLNK, WNT10A, CD80, MIR3142HG, IRF4, TNFSF9, TNFRSF13B, PMAIP1, ATAD5, B3GNT2, BTLA, RUMY4, LINC01572, TTF2, MIR155HG, RAD54B, GCSAM, MCOLN2, BMAL2, EBI3, CLEC17A,
CD48, LINC00158, AICDA, LINC01056, MACC1, XXYLT1-AS2, MCM2, LINC01307, CLECL1, OAS2, IFNA2, POLQ, LINC01749, RUMY2, ZNF724, NEUROG2, SLAMF7, FAM111B, MKI67, POU2AF1, NUSAP1, APELA, CD226, P2RY10, AP1S3,
IFIH1, PAX5, FCER2, EED, CCDC26, ZNF878, PIK3CD-AS2, PIF1, TLR7, MALT1, PI4K2B, GPR15, OAS3, SPN, BORA, IL23R, NCAPD2, LINC00996, CCR8, IKZF3, LINC02539, BFSP2, TIFA, TICRR, AURKB,
ESCO2, MND1, IL21R, SMCO2, CD40, RAD51AP1, SGO1, PLEKHG7, CSTF3-DT, DEPDC1B, LGALS14, OGFRP1, LTA, ZNF318, RMI2, WDHD1, SLX4IP, E2F7, MAD2L1, ENO1, HELLS, XRCC2, CENPM, IRF5, TLR10,
CDT1, CCNI2, NFKBIE, CLNK, TNF, RUMY1, LINC01694, TNFRSF8, STIL, CDK1, HMSD, STAP1, PCNA, RRM2, PAICS, NUP205, ALG10B, ZCCHC7, MASTL, DGUOK-AS1, PGAM1, LINC01058, WDFY4, TYMS, RFC3,
TMPO, HLA-DQA1, LINC01732, ALG10, GLYATL1B, BRCA2, EDEM1, ZNF695, PGK1, CENPK, OR2G6, TNFSF11, IFI44L, CENPH, HMHB1, CENPA, INCENP, CLEC2D, LNPEP, TCL1A, EML2-AS1, TNFRSF17, SCARNA9, TOPBP1, EGOT,
MTFR2, KIFC1, EXO1, EME1, OAS1, TMEM277P, PCLAF, UBR5, CD82, DTL, ANKRD33B, KIF11, UBL7-DT, CCR7, NCOA3, SINHCAF, PPAT, IL4I1, RFC5, ORC1, IL9R, SERBP1, VASH2, CCNF, NEIL3,
STAT1, RFX3-DT, SASS6, NRAS, CDC23, FANCB, NCAPG, TNFRSF13C, OCSTAMP, WDR76, SPC25, MIR3681HG, CPOX, ANGPTL6, SEMA7A, POLE2, FBXO5, GINS2, GAPDH, TRAF1, NFKB1, ERCC6L, MCM3, ORC6, ZNF292,
KIF18B, CLLU1-AS1, TEX9, KIF14, MYBL2, TCF19, SMC4, CCT8, PNOC, TMSB4X, BCAS4, RAD18, IRAG2, NDC1, NCR2, SKA1, ZWINT, FIGNL1, HJURP, BCL2L10, GINS4, CHEK1, UBE2C, BUB1, HMX3,
ZGRF1, LINC03040, MIS18BP1, TMEM131L, GPR174, MCM4, PRR11, SET, KCNQ5-IT1, ILDR1, LINC01215, DLGAP4-AS1, LINC01806, SMC2, ZNF296, MIR5195, NAT10, MIR210, ANAPC1, CDCA7, MREG, FIRRE, PRIM1, ZNF430, SUZ12,
LRBA, AHRR, PTBP3, FAM215A, TLK1, CCNA2, HMGB2, CENPE, USP18, TSPAN33, RHNO1, APOBEC3H, IL7, SNX25, MCM10, EZH2, CDCA4, RAN, C5orf34, DLGAP5, DAPP1, BRIP1, UBE2E1, XKR6, CEP152,
IFNA13, GSDME, CKS1B, ITGA4, MX1, VRK2, ETV3L, SNRPD1, CRYBG1, PGBD4, ASPM, KDM2B, MOB1A, MAPK6, NUP210, RPL22L1, HMMR, KNTC1, ZNF492, LINC01258, CENPI, DNA2, BUB1B, CDCA8
